Transcription factor: THRAP3 (thyroid hormone receptor associated protein 3)
Species: Homo sapiens
Database: TFLink, small- and large-scale evidence

Targets (21):
- ADGRG1 (adhesion G protein-coupled receptor G1)
- ARL6IP1 (ARL6 interacting reticulophagy regulator 1)
- BRD7 (bromodomain containing 7)
- CACTIN (cactin, spliceosome C complex subunit)
- CCDC9 (coiled-coil domain containing 9)
- EBAG9 (estrogen receptor binding site associated antigen 9)
- ERICH6 (glutamate rich 6)
- H2BC18 (H2B clustered histone 18)
- KHDC4 (KH domain containing 4, pre-mRNA splicing factor)
- KLHDC9 (kelch domain containing 9)
- PRR14 (proline rich 14)
- SLC16A5 (solute carrier family 16 member 5)
- SLC39A3 (solute carrier family 39 member 3)
- SMARCD2 (SWI/SNF related BAF chromatin remodeling complex subunit D2)
- SMG1 (SMG1 nonsense mediated mRNA decay associated PI3K related kinase)
- STAT6 (signal transducer and activator of transcription 6)
- TBX1 (T-box transcription factor 1)
- TSC22D4 (TSC22 domain family member 4)
- WDR24 (WD repeat domain 24)
- ZCCHC24 (zinc finger CCHC-type containing 24)
- ZNF200 (zinc finger protein 200)
